# congenital generalized lipodystrophy type 3

Organism: Rattus norvegicus
Source: Alliance of Genome Resources disease annotations
Evidence codes: IEA electronic annotation

A congenital generalized lipodystrophy that has material basis in an autosomal recessive mutation of CAV1 on chromosome 7q31.2.

Associated genes (1):
- Cav1 (caveolin 1): implicated via orthology, IEA based on CAV1 (Hsa)

Identifier: DOID:0111137
Synonyms: Berardinelli-Seip Congenital Lipodystrophy, Type 3; BSCL3; CGL3
Parent terms: is a congenital generalized lipodystrophy
